Insulin Resistance
Mus musculus, Rat Genome Database disease ontology annotations

Diminished effectiveness of INSULIN in lowering blood sugar levels: requiring the use of 200 units or more of insulin per day to prevent HYPERGLYCEMIA or KETOSIS.

Identifier: DOID:9007692
Synonyms: Insulin Sensitivity
Parent terms: is a hyperinsulinism
Child terms with annotated genes: Insulin-Resistant Diabetes Mellitus, with Acanthosis Nigricans (2); Metabolic Syndrome (168)
Evidence codes: EXP inferred from experiment; IAGP association of genotype and phenotype; IDA direct assay; IEP expression pattern; IMP mutant phenotype; ISO sequence orthology; TAS traceable author statement

Genes annotated directly (242):
- Bche: ISO PMID:17917325
- Enpp1: ISO from ClinVar PMID:10480624; ISO PMID:10480624
- Itgam: ISO from CTD PMID:29035695
- Tnfrsf1a: ISO PMID:11882518
- Cpe: ISO from CTD PMID:15358678
- Ikbkb (inhibitor of kappaB kinase beta): IMP PMID:11533494; ISO from CTD PMID:29036520 | treatment, ISO PMID:19073766
- Cd68: ISO from CTD PMID:29035695
- Apln: ISO PMID:17594060
- n-TUtca2: EXP from CTD PMID:28228267
- Fabp3: severity, IAGP PMID:16249436
- Gh: ISO from CTD PMID:21559284
- Sirt1: ISO from CTD PMID:20068143 | treatment, ISO PMID:19996381
- Il18: IMP PMID:16732281 | treatment, ISO PMID:23257837
- Ppp1r3a: ISO PMID:12118251; ISO from ClinVar PMID:25741868; ISO PMID:7581368
- Srebf2 (sterol regulatory element binding factor 2): ISO from CTD PMID:20699619
- Lipc: ISO from CTD PMID:15504970
- Slc2a4: ISO from CTD PMID:11947963; ISO PMID:18778861
- Gfpt1: ISO PMID:11118009
- Coq2 (coenzyme Q2 4-hydroxybenzoate polyprenyltransferase): ISO PMID:26296322
- Plac8: ISO PMID:26296322
- Klf11: ISO PMID:18505768
- Ar: ISO PMID:16793958; ISO PMID:17332526; ISO from CTD PMID:21444647
- C1ra (complement component 1, r subcomponent A): ISO PMID:17244723
- Trf: ISO PMID:17350134
- Igfbp2: ISO PMID:17259371; ISO from CTD PMID:22537059
- Apoa2: IMP PMID:11246886
- Klf14: ISO from CTD PMID:29632379
- Fabp2: ISO PMID:14981227; ISO PMID:16311100; ISO PMID:7883976
- Vdr (vitamin D (1,25-dihydroxyvitamin D3) receptor): IMP PMID:25801026
- Sqstm1: ISO from CTD PMID:33933676
- Ptprf: ISO PMID:11309481; ISO PMID:9218523
- Fancc: IMP PMID:22482891
- Il7: ISO from CTD PMID:20376352
- Bad: ISO PMID:21385329
- Pold1: ISO from ClinVar PMID:25741868
- Tfap2b: ISO PMID:16373417
- Gnb3: ISO PMID:12624279
- Igfbp7: IMP PMID:31397492; ISO PMID:16873698
- Atm: ISO PMID:18534819 | treatment, ISO PMID:23171036
- Cyp2r1: ISO PMID:34906413
- Casp1: ISO from CTD PMID:22325453
- Ech1: treatment, IDA PMID:31961704
- Dgat2: treatment, ISO PMID:26394137
- Icam1: ISO PMID:11782876; ISO PMID:19394054
- Arid1b: ISO from ClinVar
- Foxa2: ISO from ClinVar PMID:25741868
- Grk2: IDA PMID:15994203
- Acacb: ISO PMID:16485039; ISO from CTD PMID:22658938 | treatment, ISO PMID:26394137
- Prkcq: ISO PMID:10923637; ISO PMID:9000691
- Lepr: ISO PMID:18413223; ISO PMID:18632178; ISO from CTD PMID:19452630; 1 more
- Cblb: IAGP PMID:17601987
- Drd1: ISO PMID:15798088
- Cnr1: ISO PMID:19553924
- Il6: ISO PMID:19328014; ISO PMID:21826222
- Nos2: IMP PMID:21846719; ISO PMID:22023455
- Thbd: ISO PMID:11453033
- Tnfrsf11b: ISO PMID:15936463
- Insr (insulin receptor): IMP PMID:10949030; ISO from ClinVar PMID:10084586; ISO from ClinVar PMID:10933564; 1 more | disease progression, ISO PMID:26300412 | treatment, ISO PMID:23538485
- C1rb: ISO PMID:17244723
- Serpinf1: ISO PMID:19073347; ISO PMID:22714715 | treatment, ISO PMID:24288442
- Ppara: IDA PMID:19322024; ISO from CTD PMID:16168052
- Igfbp3: ISO PMID:17237715
- Capn10: ISO PMID:11018080
- Nus1: ISO from CTD PMID:33812996
- Mfn2: treatment, ISO PMID:24715199
- Ppargc1a: ISO PMID:22658649; ISO PMID:23449621 | treatment, ISO PMID:26394137
- Mir155: IMP PMID:27711113; ISO PMID:29479888
- Ptk2b: IAGP PMID:16039993
- Socs1: IMP PMID:15240880
- Rb1: ISO PMID:23315497
- Nr4a1: ISO from CTD PMID:17785466
- Prkar1a: ISO from CTD PMID:29367455
- Sod2: ISO from CTD PMID:22829583
- Pon1: ISO PMID:11788650
- Pmch: ISO PMID:16002548
- Tnf: ISO PMID:14764603; ISO from CTD PMID:16493877 | treatment, ISO PMID:25016878; ISO PMID:9832430
- Mettl14: ISO from CTD PMID:35226250
- Fgf15 (fibroblast growth factor 15): EXP from CTD PMID:28673684
- Cntf: TAS PMID:16675997
- Plekhs1 (pleckstrin homology domain containing S1): ISO PMID:27523322
- Bscl2: ISO PMID:25934999
- Esr1: ISO from CTD PMID:37691128
- Hnf1a: ISO PMID:15094374
- Fasn: treatment, ISO PMID:26394137
- F7: severity, ISO PMID:9187410
- Serpine1: ISO PMID:19776253 | treatment, ISO PMID:26188590
- Apoc3 (apolipoprotein C-III): susceptibility, IAGP PMID:15734841 | treatment, ISO PMID:15007394
- Sirt4: ISO PMID:20651844
- Mc4r: ISO from CTD PMID:18454146; ISO PMID:24400148; ISO PMID:35945320
- Lpin1: ISO PMID:17563064
- Hmga1: ISO from CTD PMID:23512162
- Cers1: ameliorates, IMP PMID:30605666
- Agtr2: ISO PMID:22357959
- Vwf: ISO PMID:15939060; ISO PMID:16631442
- Nfe2l2 (nuclear factor, erythroid derived 2, like 2): ISO PMID:32102936; ISO from CTD PMID:33933676
- Adipor1: resistance, ISO PMID:17285539
- Pten: ISO from CTD PMID:18303120; ISO PMID:18385463; ISO PMID:24367090
- Mir125a: IMP PMID:31988048
- Inppl1: ISO PMID:12453826; ISO PMID:17327370
- Slc27a4: ISO PMID:15168018
- Prkd1: ISO from ClinVar PMID:28492532 | susceptibility, ISO PMID:25173922
- Slc27a1: ISO PMID:17400720
- Fabp4: ISO PMID:17391165
- Lpl: IAGP PMID:18952837
- Cav1: ISO from ClinVar PMID:25741868
- Pdx1: IEP PMID:18288891; ISO PMID:16046294
- Adrb2: ISO PMID:11510954; ISO PMID:15699455; ISO from CTD PMID:19034036
- G6pdx (glucose-6-phosphate dehydrogenase X-linked): ISO PMID:23015612
- Adra1b: susceptibility, IAGP PMID:14581480
- Pla2g1b: susceptibility, IMP PMID:12376327
- Trib3: ISO from CTD PMID:20461355
- Gck: ISO PMID:19039094
- Acp1: IMP PMID:17353188
- Mif: ISO PMID:12552367
- Ccl2: IMP PMID:22983634; ISO from CTD PMID:29035695 | susceptibility, ISO PMID:18762729
- Zc3h10: ISO from CTD PMID:31775033
- Esr2: ISO from CTD PMID:37691128
- Cst3: ISO PMID:19765773
- Dio2: ISO PMID:11872697
- Prmt7: ISO from ClinVar PMID:25741868
- Adm: ISO from CTD PMID:33491863
- Adora1: ISO PMID:11703426 | treatment, ISO PMID:15220221
- Xbp1: IMP PMID:15486293; ISO from CTD PMID:27325692 | treatment, ISO PMID:26394137
- Lmna: ISO from ClinVar PMID:15919811
- Fxn: ISO PMID:10969848
- Ucp1 (uncoupling protein 1 (mitochondrial, proton carrier)): ISO PMID:16338218
- Lep: ISO from CTD PMID:10753628; ISO PMID:19296906; ISO PMID:19419916; 1 more
- Stk11: ISO PMID:16352671
- Pklr: IEP PMID:12958186 | treatment, ISO PMID:26394137
- Mlxipl: treatment, ISO PMID:26394137
- Shc1 (src homology 2 domain-containing transforming protein C1): ISO PMID:17986714
- Cd36: IMP PMID:12923231; IMP PMID:15231693; ISO PMID:11175782; 2 more
- Cd163: ISO from CTD PMID:29035695 | exacerbates, ISO PMID:26554542
- Igfals: ISO from CTD PMID:17726072
- Nr4a3: ISO from CTD PMID:17785466
- Apoc1: ISO PMID:11723061
- Hspd1: ISO PMID:18948349
- Egfr: ISO from CTD PMID:22238402
- Casp8: ISO PMID:29748970
- Alpl: ISO from ClinVar PMID:10332035
- Ahsg: ISO PMID:16567827 | susceptibility, IAGP PMID:17011519
- Hmox1: ISO PMID:12941774; ISO from CTD PMID:18375438
- Fis1: ISO PMID:24663492
- Metrnl: ISO from CTD PMID:30213948
- Hamp: ISO PMID:17350134
- Gpr17: ISO from CTD PMID:34144038
- Prkcz: ISO PMID:12882908
- Fanca: IMP PMID:22482891
- Pik3r1 (phosphoinositide-3-kinase regulatory subunit 1): IAGP PMID:17283057; ISO PMID:10426374; ISO from CTD PMID:14714311; 1 more
- Irs2: ISO PMID:15811564; ISO from CTD PMID:25808216
- Ptgis: ISO PMID:16528409
- Selenop: ISO from CTD PMID:14714311
- Fto: ISO PMID:20075932; ISO PMID:21919686; ISO PMID:30273662; 1 more
- Rrad: ISO PMID:16537411
- Gpam: treatment, ISO PMID:26394137
- Rela: IEP PMID:18198644; ISO PMID:18073321
- Sis (sucrase isomaltase): ISO PMID:9878708
- Retn: ISO from CTD PMID:16493877; ISO PMID:18789551
- Alms1: ISO from ClinVar PMID:11941370
- Fas: treatment, ISO PMID:29522769
- Ahr: ISO from CTD PMID:25734695
- Snapc4: ISO from ClinVar PMID:36965478
- Mapk3 (mitogen-activated protein kinase 3): treatment, ISO PMID:23349861
- Cd40: ISO from CTD PMID:29035695
- Alox15 (arachidonate 15-lipoxygenase): IMP PMID:19787041
- Adrb3: ISO PMID:10582543; ISO PMID:17299491
- Atp1a2: ISO PMID:14576983
- Sorbs1: susceptibility, IAGP PMID:17351624
- Ucp3: ISO PMID:17571165; ISO PMID:17870627
- Parl: ISO PMID:19859837
- Pyy: ISO PMID:17045646
- Bdkrb1: ISO PMID:17618300; ISO PMID:17988733
- Gnas: ISO from CTD PMID:17062894
- Ankrd26: IMP PMID:18162531
- Gpx3: ISO from CTD PMID:19270708; ISO PMID:24361363
- Syn1: ISO PMID:29566703
- Igfbp6: ISO PMID:15889232
- Vcam1: ISO PMID:11882338
- Cat: ISO PMID:19188683
- Prdx3: ISO PMID:27523322
- Pparg (peroxisome proliferator activated receptor gamma): ISO PMID:12118251; ISO from CTD PMID:16168052
- C3: ISO from CTD PMID:18615583
- Tbc1d4: ISO from ClinVar
- Ctf1: ISO from CTD PMID:21803294
- Tcf7l2: ISO PMID:19509102
- Htr2a: ISO PMID:17062970
- Mrc1: ISO from CTD PMID:29035695
- Foxc2: ISO PMID:12453913
- Adipoq: ISO PMID:16041833; ISO from CTD PMID:18931039 | treatment, ISO PMID:21872431; ISO PMID:23089228
- Igf2bp2: ISO from CTD PMID:35226250
- Ppargc1b: ISO PMID:16896940 | treatment, ISO PMID:26394137
- Srebf1: ISO PMID:17241878; ISO from CTD PMID:22658938 | susceptibility, ISO PMID:18692268 | treatment, ISO PMID:26394137
- Asxl2: ISO from ClinVar PMID:27693232
- Arg1: ISO PMID:20593143
- Cpb2: ISO PMID:11836301
- Tlr4: IAGP PMID:17426960; IAGP PMID:19675137 | severity, ISO PMID:18633101
- Casp3: treatment, ISO PMID:29748970
- Il1b: IEP PMID:16865359 | treatment, ISO PMID:29522769
- Ins1: EXP from CTD PMID:19586609
- Plin2: IDA PMID:17484887
- Cavin1: ISO from ClinVar PMID:25741868
- Foxo1: ISO PMID:16041833
- Neil1: ISO from CTD PMID:21285402
- Gsta4: ISO PMID:20150287
- Tsc1: IAGP PMID:15380067
- Socs3 (suppressor of cytokine signaling 3): IMP PMID:15240880 | susceptibility, IAGP PMID:17295835
- Ppard (peroxisome proliferator activator receptor delta): IDA PMID:14676330; IDA PMID:19818749
- Gys1: susceptibility, ISO PMID:9267990
- Nampt: ISO PMID:17582143
- Acsl1: ISO PMID:16788709
- Nppb: ISO PMID:17392814
- Pltp: ISO from CTD PMID:12754275
- Ace: ISO from GAD PMID:15118671
- Sod3: ISO PMID:15171689
- Ucp2: ISO PMID:17870627
- Prl: ISO PMID:3888755
- Prkaa1 (protein kinase, AMP-activated, alpha 1 catalytic subunit): ISO from CTD PMID:19934007; ISO PMID:22231922
- Klk1: ISO PMID:17272402
- Il6ra: ISO PMID:14962155
- Slc2a3: ISO PMID:11436180
- Nlrp3: ISO from CTD PMID:35226250
- Hsd11b1: ISO from CTD PMID:21786805
- Ptpn1: ISO from ClinVar; ISO from CTD PMID:10744717; ISO PMID:11833006; 1 more
- Acaca: ISO PMID:16485039 | treatment, ISO PMID:26394137
- Adipor2: treatment, ISO PMID:24797033; ISO PMID:30225267
- Prkcd: IMP PMID:15507533; ISO PMID:12217885
- Nr1h4: susceptibility, IAGP PMID:16557297
- Irs1: ISO from ClinVar; ISO from CTD PMID:19734900; ISO PMID:7623569
- Sox6: IDA PMID:16148004
- Scd1: EXP from CTD PMID:21661758 | treatment, ISO PMID:26394137
- Sts: ISO from CTD PMID:24497646
- Kcnj11 (potassium inwardly rectifying channel, subfamily J, member 11): ISO from CTD PMID:9032110
- Aldh2: treatment, ISO PMID:28688179
- As3mt: ISO from CTD PMID:35226250
- Prkcb: ISO PMID:12665248
- Prkaa2: ISO from CTD PMID:19934007 | susceptibility, ISO PMID:16567511
- Kcnmb1: ISO PMID:21425425
- Ptgds: susceptibility, IAGP PMID:15970590
- Nos3 (nitric oxide synthase 3, endothelial cell): ISO from CTD PMID:11457755; ISO PMID:18298918 | treatment, ISO PMID:28946194
- Rbp4: ameliorates, ISO PMID:21365528 | disease progression, ISO PMID:29747616
- Mlycd: treatment, ISO PMID:26394137
- Ins2: ISO from CTD PMID:11522680; ISO PMID:3322910

Shown not to apply (4):
- Adrb3 : no association, ISO PMID:10421225
- Akt2 (Akt serine/threonine kinase 2): no association, ISO PMID:17327441
- Fabp2 : no association, ISO PMID:17211557
- Lta (lymphotoxin A): no association, ISO PMID:9245742

Further genes annotated to more specific terms (96):
Lrpap1 Ciita Fadd Apob Bdnf Vegfa Scg3 F3 Ephx2 Pla2g7 Hmgcr Bax Acadvl Hdac3 G6pc1 Bglap Prkci Dgat1 Nox1 Agtr1a Mir122 Hp Chek2 Fgf21 Hbb-b1
Cyp7a1 Slc2a1 Shbg Gckr Tgfb1 Pla2g6 Apoa1 Mtmr9 Cck Sim1 Reg1 Lrp6 Cyba Ldlr Lta4h Cela2a Acat2 Plat Soat2 Igf2 Gch1 Aldoa Agt Itgav Ghrl
Slc2a9 Pde9a Tlr2 Apom Ngf Nr1h3 Ggt1 Apoa5 Crp Serpina12 Cd40lg Nr1i3 Pck1 Lipg Gstm1 Gsn Ccl5 Sirt3 Akp3 Nr1i2 Kl Htr2c Bcl2 Trp53inp1 Ddr1
Atp12a Abca1 Lbp Dyrk1b Cyp11b2 Cfb Lipe Acsm3 Hnf4a Nnmt Selp Atp2a2 Hgf Idh2 Pcsk9 Ptgs2 Mttp Map2k2 Gucy2c Pla2g4a Gcg
